Relations of Homo sapiens MRGPRF in MSigDB transcription factor motif sets, through Pathway Commons

MRGPRF has its expression controlled by ATF2; ATF3; ATF4; BACH1; CREB1; FOXC1; FOXF2; FOXO1; FOXO3; FOXO4; GFI1; HNF1A; JUN; MEIS1; NHLH1; REPIN1; SP1; SRF; TCF12; TCF3; TEAD1; ZBTB18; ZIC3.